Organism: Homo sapiens
Source: Probes & Drugs

Targets (11):
- CDK2 (cyclin dependent kinase 2): biochemical pActivity 5.57
- AKT1 (AKT serine/threonine kinase 1): biochemical pActivity 4.82
- CSNK2A2 (casein kinase 2 alpha 2): biochemical pActivity 6.14
- MAP2K1 (mitogen-activated protein kinase kinase 1): biochemical pActivity 5.17
- PAK4 (p21 (RAC1) activated kinase 4): biochemical pActivity 5.26
- CHEK1 (checkpoint kinase 1): biochemical pActivity 6.09
- MAPK1 (mitogen-activated protein kinase 1): biochemical pActivity 4.6
- CSNK2A1 (casein kinase 2 alpha 1): biochemical pActivity 6.14
- MAPK8 (mitogen-activated protein kinase 8): biochemical pActivity 8.05; cellular pActivity 5.91
- PLK1 (polo like kinase 1): biochemical pActivity 6.14
- CSNK2B (casein kinase 2 beta): biochemical pActivity 6.14

Compound: DB07268
